Organism: Danio rerio
Source: Gene Ontology annotations
Aspect: biological process
Evidence codes: IMP mutant phenotype

Genes annotated directly (1):
- apc (APC regulator of WNT signaling pathway): acts upstream of or within, IMP PMID:19397905

GO term: superior colliculus development
The process whose specific outcome is the progression of the superior colliculus over time, from its formation to the mature structure. The superior colliculus is also known as the optic tectum or simply tectum and is a paired structure that forms a major component of the vertebrate midbrain.
Identifier: GO:0061380
Parent terms: is a animal gross anatomical part developmental process; part of corpora quadrigemina development
